Phenotype: pulmonary vascular congestion
Species: Rattus norvegicus
Database: Rat Genome Database, Mammalian Phenotype annotations
Description: obstruction of the normal flux of blood within the blood vessel network of the lung resulting in engorgement of pulmonary vessels; frequently precedes pulmonary edema
Identifier: MP:0010018
Synonyms: congested lung vasculature; lung vascular congestion; pulmonary congestion; PVC
Parent terms: is a abnormal lung vasculature morphology; is a visceral vascular congestion

Genes whose perturbation gives this phenotype (1):
- Lepr (leptin receptor): PMID:33568522
